DisGeNET Gene-Disease Associations
Organism: Homo sapiens
Source: Harmonizome
Gene-disease associations sourced from curated repositories, GWAS catalogues, animal models and the scientific literature

MBNL1 (Vesico-Ureteral Reflux In Children)
AVP (Mild Mood Disorder)
HES7, OTX2, RIPPLY2 (Dextrocardia With Situs Inversus)
PCSK5, VANGL1 (Lumbosacral Agenesis)
KIT (Metastatic Seminoma)
FGFR1 (Lumbar Hemivertebra)
AFP, GSTA1 (Endodermal Sinus Tumor Of Ovary)
AFP, BPIFA1, CEACAM5 (Gastric Hepatoid Adenocarcinoma)
CYP1A1, CYP1B1, EPHX1, GSTM1, UGT1A1 (Chronic Stable Plaque Psoriasis)
LMNB1 (Symmetric Peripheral Demyelination; A symmetric loss of myelin from the internode regions along myelinated nerve fibers of the peripheral nervous system. (Human Phenotype Ontology, HP_0007262))
TRPV4 (Digital Arthropathy-Brachydactyly, Familial)
DLD (Primary Lactic Acidosis)
CTNNB1, EFTUD2, GLI2, KCTD1 (Underdeveloped Tragus; Decreased posterolateral protrusion of the tragus. (Human Phenotype Ontology, HP_0011272))
EDN1 (Question Mark Ears, Isolated)
AGXT2, CCL2, NRK, TNF (Beta-Aminoisobutyric Acid, Urinary Excretion Of)
IDH1 (Clear Cell Hepatocellular Carcinoma)
BMP1 (Osteoid Formation Disorder)
BMP4, MMP2, MMP9, SPINT2, TIMP2 (Intermittent Divergent Squint)
EMP1 (Pulmonary Nocardiosis)
CD6, NTRK3 (Cellular Congenital Mesoblastic Nephroma)
CD40, CD40LG, MTHFR (Subacute Combined Degeneration)
KRT1, KRT16, KRT9 (Epidermolytic Palmoplantear Keratoderma)
CD1A, CD68, CTSK, TSC1, TSC2 (Clear-Cell Sugar Tumors)
TP53 (Urethral Squamous Cell Carcinoma)
RANBP1, TBX1, ZNF74 (Supernumerary Der(22)T(8;22) Syndrome)
TP53 (Pituitary Giant)
STEAP3 (Anemia, Hypochromic Microcytic, With Iron Overload 2)
CRP (Suppurative Tonsillitis)
DCLK1, ELMO3 (Minor Salivary Gland Carcinoma)
IFNA1, IFNA13, IL1B, IL22 (Chronic Myocarditis)
